# Asbestosis

Organism: Homo sapiens
Source: Enrichr library DisGeNET
Set type: genes associated with a disease
Resource: https://www.disgenet.org

Genes (28):
- AHSA1 (activator of HSP90 ATPase activity 1)
- AIMP2 (aminoacyl tRNA synthetase complex interacting multifunctional protein 2)
- ARG1 (arginase 1)
- ATF6 (activating transcription factor 6)
- CFD (complement factor D)
- CRK (CRK proto-oncogene, adaptor protein)
- DDIT3 (DNA damage inducible transcript 3)
- GRAP2 (GRB2 related adaptor protein 2)
- GSTP1 (glutathione S-transferase pi 1)
- GSTT1 (glutathione S-transferase theta 1)
- HSPA5 (heat shock protein family A (Hsp70) member 5)
- IGF1R (insulin like growth factor 1 receptor)
- IL1B (interleukin 1 beta)
- MAPK1 (mitogen-activated protein kinase 1)
- MAPK14 (mitogen-activated protein kinase 14)
- MPO (myeloperoxidase)
- NLRP3 (NLR family pyrin domain containing 3)
- NOS2 (nitric oxide synthase 2)
- POLDIP2 (DNA polymerase delta interacting protein 2)
- PRDX1 (peroxiredoxin 1)
- PRDX2 (peroxiredoxin 2)
- RAC1 (Rac family small GTPase 1)
- RNF19A (ring finger protein 19A, RBR E3 ubiquitin protein ligase)
- SERPINA1 (serpin family A member 1)
- SOD2 (superoxide dismutase 2)
- SPP1 (secreted phosphoprotein 1)
- TNF (tumor necrosis factor)
- TPM4 (tropomyosin 4)
